# branchiootorenal syndrome

Organism: Drosophila melanogaster
Source: Alliance of Genome Resources disease annotations
Evidence codes: IEA electronic annotation

A syndrome characterized by branchial arch anomalies (branchial fistulas, clefts, or cysts), hearing impairment, structural defects of the outer, middle, and inner ear, and renal abnormalities.

Associated genes (4):
- eya (eyes absent): implicated, CEA (P{UAS-eya.S655P}unspecified) PMID:15802522; CEA (P{UAS-eya.L673R}unspecified) PMID:15802522; CEA (P{UAS-eya.G594S}unspecified) PMID:15802522 | implicated via orthology, IEA based on EYA1 (Hsa), Eya1 (Mmu)
- Poxm (Pox meso): implicated via orthology, IEA based on PAX1 (Hsa)
- Six4 (Six4): implicated via orthology, IEA based on unc-39 (Cel)
- so (sine oculis): implicated via orthology, IEA based on SIX1 (Hsa), Six1 (Mmu)

Identifier: DOID:14702
Synonyms: BOR syndrome; branchio-otorenal dysplasia; branchiootorenal dysplasia; BRANCHIOOTORENAL SPECTRUM DISORDERS; Branchio-Oto-Renal Syndrome; Branchio-Otorenal Syndrome
Parent terms: is a autosomal dominant disease; is a chromosomal disease; is a syndrome; is a Premature Aging; is a Multiple Abnormalities
Child terms with annotated genes: branchiootic syndrome (2); branchiootorenal syndrome 1 (1); branchiootorenal syndrome 2 (1)
